GO0048642 negative regulation of skeletal muscle tissue development
Mus musculus, miEAA, miRWalk GO mature

microRNAs (10):
- mmu-miR-293-3p
- mmu-miR-294-3p
- mmu-miR-290a-3p
- mmu-miR-9-5p
- mmu-miR-295-3p
- mmu-miR-292a-3p
- mmu-miR-30e-5p
- mmu-miR-181a-5p
- mmu-miR-291a-3p
- mmu-miR-7b-5p
